Transcription factor: ZMIZ1 (zinc finger MIZ-type containing 1) (part 2 of 2)
Species: Homo sapiens
Database: TFLink, small- and large-scale evidence

Targets, continued:
MYCL, MYD88, MYDGF, MYL12A, MYL12B, MYL4, MYL5, MYL6, MYLIP, MYLK4, MYO18A, MYO18B, MYO19, MYO1D, MYO9B, MYOM3, MYORG, MYPOP, MYSM1, MZF1, N4BP2, N4BP3, NAA15, NAA35, NAA60,
NAB2, NABP1, NABP2, NACC1, NADK, NADK2, NAE1, NAF1, NAGK, NAGLU, NAIF1, NALF1, NANOS3, NAPA, NAPEPLD, NARF, NASP, NAT10, NAT9, NAXE, NBAS, NBEAL2, NBN, NBPF1, NBR1,
NCAPD2, NCAPG2, NCAPH, NCAPH2, NCBP1, NCBP2, NCBP2AS2, NCBP3, NCDN, NCK1, NCKAP1, NCLN, NCOA1, NCOA3, NCOA4, NCOA5, NCOA6, NCOA7, NCSTN, NDC1, NDC80, NDE1, NDFIP1, NDOR1, NDST2,
NDUFA10, NDUFA11, NDUFA12, NDUFA13, NDUFA2, NDUFA5, NDUFA6, NDUFA7, NDUFA9, NDUFAB1, NDUFAF1, NDUFAF3, NDUFAF4, NDUFAF7, NDUFAF8, NDUFB1, NDUFB10, NDUFB5, NDUFB7, NDUFB9, NDUFC1, NDUFC2, NDUFC2-KCTD14, NDUFS2, NDUFS3,
NDUFS5, NDUFS6, NDUFS7, NDUFV1, NDUFV2, NDUFV3, NECAB3, NECAP2, NECTIN2, NEIL2, NEK1, NEK2, NEK4, NEK7, NEK8, NELFA, NELFB, NELFE, NEMP1, NET1, NEU1, NEURL2, NEURL4, NF1, NFAT5,
NFATC2IP, NFATC3, NFE2, NFE2L1, NFE2L2, NFIL3, NFIX, NFKBIA, NFKBIB, NFKBIE, NFKBIL1, NFS1, NFU1, NFXL1, NFYA, NFYC, NGDN, NGLY1, NGRN, NHERF2, NHLRC4, NHSL3, NIBAN1, NICN1, NIF3L1,
NIFK, NIPA2, NIPAL3, NIPBL, NIPSNAP2, NIPSNAP3A, NISCH, NIT1, NKAIN1, NKAIN4, NKAP, NKIRAS1, NKTR, NLE1, NLN, NLRP1, NMD3, NME1, NME2, NME3, NMNAT1, NMRAL1, NMT1, NMUR1, NNMT,
NOA1, NOB1, NOC2L, NOC4L, NOCT, NOD1, NOG, NOL10, NOL11, NOL4L, NOL7, NOL8, NOLC1, NOM1, NOP14, NOP16, NOP53, NOP58, NOSIP, NOTCH1, NOXA1, NOXO1, NPAT, NPDC1, NPFF,
NPHP4, NPIPB2, NPL, NPLOC4, NPM1, NPPB, NPRL3, NPW, NQO1, NQO2, NR0B2, NR1D1, NR1D2, NR1H2, NR1H3, NR2C1, NR2C2, NR2C2AP, NR2F6, NR4A2, NR4A3, NR6A1, NRARP, NRAS, NRBF2,
NRBP1, NRDC, NRF1, NRIP1, NRIP3, NRTN, NSD2, NSD3, NSFL1C, NSL1, NSMAF, NSMCE1, NSMCE2, NSUN6, NT5C2, NT5DC2, NT5M, NTAN1, NTAQ1, NTHL1, NTRK1, NUB1, NUBP2, NUCB1, NUCB2,
NUCKS1, NUCLEOLIN, NUDCD2, NUDT1, NUDT15, NUDT16L1, NUDT18, NUDT19, NUDT22, NUDT3, NUDT4, NUDT4B, NUDT5, NUDT6, NUDT8, NUDT9, NUFIP2, NUMA1, NUMBL, NUP107, NUP133, NUP153, NUP155, NUP188, NUP210,
NUP214, NUP37, NUP43, NUP54, NUP58, NUP62, NUP62CL, NUP85, NUP88, NUP93, NUP98, NUS1, NUSAP1, NUTF2, NVL, NXF1, NYAP1, OARD1, OAT, OAZ1, OAZ2, OBI1, OBSCN-AS1, OBSL1, ODAD1,
ODAD4, ODC1, ODR4, OGA, OGDH, OGFOD1, OGFOD3, OGG1, OGT, OIP5, OLA1, OPA1, OPN1SW, OPN3, OR2AT4, ORAI1, ORAI3, ORC1, ORC3, ORC5, ORC6, ORMDL1, ORMDL2, ORMDL3, OS9,
OSBP, OSBP2, OSBPL7, OSBPL8, OSER1, OSR2, OST4, OTUB1, OTUD3, OTUD4, OTUD7B, OTULIN, OXA1L, OXCT1, OXLD1, OXNAD1, OXSM, OXSR1, OXTR, P2RX1, P2RX4, P2RX6, P3H1, P4HA1, P4HB,
PA2G4, PABIR1, PABIR2, PABPC1, PABPC1L, PABPC4, PABPN1, PACC1, PACSIN2, PAF1, PAFAH1B2, PAFAH2, PAGR1, PAIP1, PAIP2, PAK1IP1, PAK2, PAK4, PALB2, PAN2, PAN3, PANK3, PANK4, PANX1, PANX2,
PAQR3, PAQR4, PARK7, PARL, PARN, PARP1, PARP12, PARP2, PARP4, PARPBP, PARS2, PASK, PATL1, PATL2, PAXBP1, PAXIP1, PAXX, PBLD, PBX1, PBX2, PC, PCBD2, PCBP1, PCBP2, PCBP4,
PCCB, PCED1B, PCF11, PCGF2, PCGF5, PCID2, PCIF1, PCK1, PCLAF, PCM1, PCMT1, PCMTD1, PCNP, PCNT, PCNX3, PCSK4, PCSK7, PCYOX1L, PCYT1A, PCYT2, PDAP1, PDCD10, PDCD11, PDCD2, PDCD2L,
PDCD5, PDCD6, PDCD6IP, PDCD7, PDE11A, PDE3B, PDE4A, PDE6D, PDE7A, PDE8A, PDF, PDGFRB, PDIA4, PDIA6, PDIK1L, PDK1, PDLIM7, PDS5A, PDSS1, PDSS2, PDXK, PDXP, PDZD8, PDZD9, PDZK1IP1,
PEAK1, PEAR1, PEDS1-UBE2V1, PEF1, PEMT, PET100, PET117, PEX1, PEX10, PEX12, PEX13, PEX14, PEX16, PEX26, PEX3, PEX6, PFDN2, PFDN4, PFN4, PGAM5, PGAP2, PGBD1, PGBD2, PGBD3, PGBD4,
PGD, PGGT1B, PGM2L1, PGPEP1, PGRMC2, PGS1, PHACTR4, PHAF1, PHAX, PHC2, PHETA1, PHF1, PHF12, PHF13, PHF14, PHF19, PHF2, PHF21A, PHF3, PHF7, PHGDH, PHIP, PHLDA2, PHOSPHO2, PHPT1,
PHRF1, PHTF1, PHTF2, PHYH, PI16, PIAS1, PIAS2, PIBF1, PIDD1, PIERCE1, PIERCE2, PIEZO1, PIGB, PIGBOS1, PIGC, PIGG, PIGK, PIGL, PIGM, PIGQ, PIGT, PIGV, PIGW, PIGY, PIGZ,
PIH1D1, PIK3AP1, PIK3C2A, PIK3C2B, PIK3CB, PIK3R1, PIK3R2, PIK3R3, PIKFYVE, PIM1, PIM2, PIM3, PIN1, PINK1, PINX1, PIP4P2, PIP5K1B, PIP5KL1, PIPOX, PISD, PITHD1, PITPNA, PITRM1, PJA2, PJVK,
PKD1L2, PKIB, PKIG, PKM, PKMYT1, PKN1, PKN2, PKN3, PKP3, PLA2G12A, PLA2G15, PLA2G6, PLAAT5, PLAG1, PLAGL2, PLAU, PLD6, PLEKHA8, PLEKHF2, PLEKHG2, PLEKHG5, PLEKHH3, PLEKHM2, PLEKHM3, PLK3,
PLK4, PLPBP, PLPP6, PLPPR2, PLPPR3, PLRG1, PLS1, PLSCR2, PLVAP, PMEL, PMF1, PMPCA, PMPCB, PNCK, PNISR, PNKD, PNMT, PNN, PNO1, PNP, PNPLA4, PNPLA6, PNPLA7, PNPLA8, PNRC1,
PNRC2, POC1B, POC1B-GALNT4, POC5, POFUT1, POFUT2, POFUT4, POGK, POGLUT3, POGZ, POLB, POLD1, POLD3, POLD4, POLDIP2, POLDIP3, POLE, POLE2, POLE3, POLG, POLG2, POLH, POLI, POLN, POLR1A,
POLR1B, POLR1F, POLR2A, POLR2B, POLR2C, POLR2D, POLR2K, POLR2L, POLR3A, POLR3C, POLR3D, POLR3E, POLR3GL, POLR3K, POM121, POMP, POMT1, POP4, POP7, POPDC2, POR, PORCN, POU2F1, POU2F3, POU3F2,
POU6F1, PPA2, PPARD, PPARGC1B, PPAT, PPDPF, PPFIA1, PPFIA3, PPFIA4, PPHLN1, PPIA, PPIB, PPID, PPIF, PPIG, PPIH, PPIL2, PPIL3, PPIL4, PPIP5K2, PPM1B, PPM1D, PPM1F, PPM1G, PPM1H,
PPM1N, PPOX, PPP1CA, PPP1CC, PPP1R10, PPP1R12A, PPP1R12B, PPP1R12C, PPP1R13L, PPP1R14A, PPP1R14B, PPP1R15A, PPP1R15B, PPP1R16B, PPP1R18, PPP1R35, PPP1R3B, PPP1R3D, PPP1R3E, PPP1R3F, PPP1R8, PPP1R9B, PPP2CA, PPP2R1A, PPP2R2D,
PPP2R3B, PPP2R5A, PPP2R5B, PPP2R5D, PPP2R5E, PPP3CB, PPP3R1, PPP4C, PPP4R2, PPP4R3A, PPP5C, PPP5D1P, PPP6C, PPP6R1, PPTC7, PPWD1, PQBP1, PRADC1, PRAME, PRDM10, PRDM15, PRDM2, PRDM4, PRDX2, PRDX3,
PRDX5, PRDX6, PREB, PRELID1, PRELID2, PREX1, PRICKLE4, PRIM1, PRIMPOL, PRKAA1, PRKAB1, PRKAB2, PRKACA, PRKACB, PRKAG1, PRKAR2B, PRKCA, PRKCI, PRKCQ, PRKCSH, PRKD1, PRKDC, PRKN, PRKRA, PRMT2,
PRMT3, PRMT5, PRMT6, PRMT7, PRMT9, PROCA1, PROKR1, PROSER3, PRP4K, PRPF18, PRPF19, PRPF38A, PRPF38B, PRPF4, PRPF40A, PRPF40B, PRPF6, PRPF8, PRPSAP1, PRR12, PRR14, PRR3, PRR5, PRRC2A, PRRC2B,
PRRC2C, PRRG2, PRRT1, PRRT2, PRRT3, PRSS16, PRSS27, PRXL2B, PSAP, PSAT1, PSCA, PSD, PSD3, PSENEN, PSMA1, PSMA4, PSMA5, PSMB1, PSMB3, PSMB7, PSMC1, PSMC2, PSMC3IP, PSMC4, PSMC6,
PSMD11, PSMD12, PSMD3, PSMD5, PSMD7, PSMD8, PSMD9, PSME3, PSME4, PSMF1, PSMG1, PSMG2, PSMG4, PSPH, PSRC1, PTBP1, PTBP3, PTCD1, PTCD2, PTCD3, PTDSS1, PTDSS2, PTEN, PTGER3, PTGES3,
PTGR3, PTK2B, PTK6, PTMS, PTOV1, PTP4A2, PTPA, PTPDC1, PTPMT1, PTPN1, PTPN12, PTPN18, PTPN2, PTPN23, PTPN6, PTPN7, PTPRF, PTPRH, PTPRU, PTRHD1, PTTG1IP, PUM1, PUM2, PUM3, PURA,
PURB, PURG, PUS1, PUS3, PUSL1, PXK, PXMP2, PXT1, PYCR2, PYGM, PYURF, QKI, QPCTL, QSER1, QSOX1, QSOX2, QTMAN, QTRT1, R3HCC1, R3HDM1, R3HDM2, R3HDM4, RAB10, RAB11B, RAB11FIP1,
RAB11FIP3, RAB12, RAB18, RAB1A, RAB1B, RAB21, RAB26, RAB27A, RAB2A, RAB2B, RAB30, RAB32, RAB37, RAB3A, RAB3D, RAB3GAP1, RAB3IL1, RAB40C, RAB42, RAB4B, RAB5A, RAB5C, RAB5IF, RAB6A, RAB7A,
RAB8A, RABAC1, RABEP2, RABGAP1, RABGAP1L, RABGEF1, RABGGTA, RABGGTB, RABIF, RABL6, RAC1, RAC3, RAD1, RAD23A, RAD23B, RAD51, RAD51C, RAD52, RAD54L, RAF1, RAG1, RAI14, RALA, RALBP1, RALGDS,
RALY, RAN, RANBP1, RANBP10, RANBP2, RANBP3, RANBP6, RANBP9, RAP1B, RAP1GAP, RAP1GDS1, RAP2B, RAPGEF6, RARS1, RARS2, RASA1, RASAL2, RASD1, RASGRP2, RASL11B, RASSF1, RASSF5, RAVER1, RBBP4, RBBP5,
RBBP6, RBL1, RBM10, RBM12, RBM12B, RBM14, RBM15, RBM15B, RBM17, RBM18, RBM23, RBM25, RBM27, RBM28, RBM33, RBM38, RBM39, RBM4, RBM42, RBM45, RBM48, RBM4B, RBM5, RBM8A, RBMX,
RBMXL1, RBPJ, RBSN, RBX1, RC3H1, RCAN1, RCC1, RCC1L, RCC2, RCE1, RCOR1, RCOR3, RCSD1, RD3L, RDH10, RECQL4, RELA, RELL1, RELT, REPIN1, REPS1, RER1, RERE, RESF1, REST,
RETSAT, REV1, REV3L, REX1BD, REXO1, REXO2, REXO4, RFC1, RFC2, RFESD, RFFL, RFLNA, RFPL4B, RFT1, RFWD3, RFX1, RFX2, RFX3, RFXANK, RGCC, RGL1, RGL2, RGS14, RGS2, RGS5,
RGS9BP, RHAG, RHBDD1, RHBDD2, RHBDD3, RHBDL1, RHOB, RHOBTB3, RHOC, RHOF, RHOG, RHOT1, RHOT2, RHPN2, RIBC1, RIC1, RIC8A, RIC8B, RICTOR, RIF1, RILP, RIN1, RING1, RINT1, RIOK1,
RIOK2, RIPK1, RIPK2, RIPOR3, RITA1, RLF, RMC1, RMDN1, RMI1, RMND1, RMND5B, RNASE4, RNASEH2A, RND2, RNF10, RNF103, RNF11, RNF113A, RNF115, RNF121, RNF123, RNF130, RNF138, RNF139, RNF14,
RNF141, RNF145, RNF149, RNF151, RNF166, RNF168, RNF169, RNF181, RNF185, RNF187, RNF19A, RNF19B, RNF207, RNF208, RNF213, RNF214, RNF217, RNF220, RNF225, RNF26, RNF34, RNF38, RNF40, RNF41, RNF43,
RNF7, RNF8, RNFT1, RNFT2, RNH1, RNMT, RNPEP, RNPEPL1, RNPS1, RO60, ROBO3, ROMO1, ROPN1L, ROR2, RPA3, RPAIN, RPAP1, RPAP2, RPAP3, RPF1, RPIA, RPL10, RPL10A, RPL11, RPL12,
RPL13, RPL13A, RPL14, RPL15, RPL21, RPL22, RPL26L1, RPL27, RPL28, RPL29, RPL3, RPL31, RPL34, RPL35, RPL35A, RPL36, RPL36A, RPL36A-HNRNPH2, RPL36AL, RPL37, RPL37A, RPL38, RPL39, RPL3L, RPL41,
RPL5, RPL6, RPL7, RPL7A, RPL7L1, RPL8, RPL9, RPLP0, RPLP1, RPLP2, RPN2, RPP14, RPP21, RPP38, RPP40, RPRD1B, RPS10, RPS10-NUDT3, RPS12, RPS13, RPS14, RPS15, RPS15A, RPS16, RPS17,
RPS18, RPS19, RPS19BP1, RPS2, RPS20, RPS21, RPS23, RPS24, RPS26, RPS27, RPS27L, RPS28, RPS29, RPS3, RPS3A, RPS4X, RPS6KA1, RPS6KA5, RPS6KB1, RPS6KB2, RPS6KC1, RPS7, RPS8, RPS9, RPSA,
RPTOR, RPUSD2, RRAGA, RRAGC, RRAS, RRBP1, RREB1, RRM1, RRM2, RRM2B, RRP1, RRP15, RRP1B, RRP36, RRP8, RRS1, RSAD1, RSAD2, RSBN1, RSBN1L, RSF1, RSPH14, RSPH6A, RSRC1, RSRC2,
RSRP1, RSU1, RTEL1-TNFRSF6B, RTF2, RTL10, RTL8A, RTN2, RTN3, RTN4, RTN4R, RTN4RL2, RTTN, RUBCN, RUFY1, RUFY2, RUFY3, RUNX1, RUNX1T1, RUSC2, RUSF1, RWDD1, RWDD2A, RWDD2B, RWDD3, RXRB,
S100A1, S100A11, S100A13, S100A16, S100A2, S100PBP, S100Z, SAAL1, SAC3D1, SACK1A, SACK1D, SACK1E, SAE1, SAFB, SAMD10, SAMD11, SAMD4A, SAMD4B, SAMSN1, SAP18, SAP30, SAR1A, SAR1B, SARAF, SARNP,
SARS1, SART1, SART3, SASS6, SAT1, SAV1, SAXO1, SBDS, SBF2, SBNO1, SCAF1, SCAF11, SCAF4, SCAF8, SCAI, SCAMP1, SCAMP4, SCAMP5, SCAND1, SCAND3, SCAP, SCLY, SCMH1, SCN4B, SCN9A,
SCNN1G, SCO2, SCP2, SCPEP1, SCRIB, SCRN2, SCRT1, SCYL2, SDAD1, SDC4, SDCBP, SDCCAG8, SDE2, SDF2, SDF2L1, SDF4, SDHAF1, SDHAF2, SDHAF3, SDHC, SDK1, SDSL, SEC11C, SEC13, SEC14L1,
SEC14L4, SEC16A, SEC22B, SEC22C, SEC23B, SEC23IP, SEC24A, SEC24B, SEC24C, SEC61A1, SEC61A2, SEC61B, SEC62, SEC63, SECISBP2, SECISBP2L, SELENBP1, SELENOH, SELENOP, SELENOT, SEM1, SEMA7A, SENP5, SEPSECS, SEPTIN11,
SEPTIN7, SEPTIN8, SEPTIN9, SERAC1, SERGEF, SERINC1, SERINC5, SERP1, SERPINB1, SERPINB6, SERPINB9, SERPINI1, SERTAD1, SERTAD2, SERTAD3, SESN2, SET, SETD1B, SETD2, SETD4, SETD5, SETD6, SETD9, SETDB1, SETDB2,
SETMAR, SETX, SF1, SF3A2, SF3A3, SF3B3, SF3B5, SF3B6, SFI1, SFN, SFPQ, SFR1, SFRP5, SFSWAP, SFT2D1, SFT2D2, SFT2D3, SFTA2, SFTPA2, SFXN5, SGF29, SGK1, SGK3, SGMS1, SGO1,
SGO2, SGPL1, SGSM2, SGSM3, SGTA, SH2B1, SH2B3, SH3BGR, SH3BGRL2, SH3BP1, SH3BP5, SH3BP5L, SH3GL1, SH3GLB1, SH3GLB2, SHARPIN, SHC1, SHISA7, SHLD2, SHLD3, SHOC2, SIAH2, SIDT2, SIK2, SIK3,
SIKE1, SIL1, SIN3B, SINHCAF, SIPA1, SIRT1, SIRT3, SIRT4, SIRT5, SIRT6, SIVA1, SIX5, SKA1, SKA2, SKA3, SKI, SKIC2, SKIC3, SKIDA1, SKIL, SKP1, SLAIN2, SLBP, SLC10A3, SLC12A2,
SLC12A6, SLC14A1, SLC15A4, SLC16A1, SLC17A5, SLC18B1, SLC19A2, SLC1A5, SLC20A1, SLC20A2, SLC22A4, SLC24A1, SLC25A1, SLC25A10, SLC25A12, SLC25A13, SLC25A16, SLC25A19, SLC25A22, SLC25A25, SLC25A28, SLC25A3, SLC25A33, SLC25A35, SLC25A36,
SLC25A37, SLC25A39, SLC25A4, SLC25A40, SLC25A42, SLC25A5, SLC25A51, SLC26A11, SLC26A2, SLC26A6, SLC27A2, SLC27A3, SLC27A4, SLC27A5, SLC29A1, SLC29A3, SLC2A1, SLC2A3, SLC2A4, SLC30A5, SLC30A6, SLC31A1, SLC33A1, SLC33A2, SLC35A3,
SLC35A4, SLC35B2, SLC35B4, SLC35E1, SLC35E3, SLC35F5, SLC35F6, SLC35H1, SLC38A1, SLC38A12, SLC38A2, SLC38A8, SLC39A13, SLC39A3, SLC39A6, SLC39A7, SLC39A9, SLC3A2, SLC40A1, SLC44A1, SLC45A4, SLC48A1, SLC4A2, SLC4A8, SLC50A1,
SLC5A11, SLC5A3, SLC60A2, SLC66A1, SLC67A2, SLC6A19, SLC6A6, SLC6A8, SLC71A1, SLC75A1, SLC7A11, SLC7A5, SLC7A6, SLC7A6OS, SLC8A2, SLC9A1, SLC9A6, SLC9A8, SLC9B1, SLCO4A1, SLFN12L, SLIRP, SLTM, SLX4IP, SLX9,
SMAD2, SMAD5, SMAD6, SMAP2, SMARCA4, SMARCA5, SMARCC1, SMARCC2, SMARCD1, SMARCD2, SMC2, SMCHD1, SMDT1, SMG7, SMG9, SMIM12, SMIM13, SMIM14, SMIM19, SMIM20, SMIM30, SMIM8, SMOX, SMPD1, SMPD2,
SMU1, SMURF2, SNAI1, SNAI3, SNAP23, SNAP29, SNAP47, SNAPC3, SNAPC4, SNAPC5, SNAPIN, SND1, SNF8, SNIP1, SNRNP200, SNRNP25, SNRNP27, SNRNP40, SNRNP48, SNRNP70, SNRPA, SNRPA1, SNRPB, SNRPB2, SNRPC,
SNRPD1, SNRPD2, SNRPE, SNRPG, SNTB2, SNX1, SNX11, SNX13, SNX14, SNX17, SNX18, SNX19, SNX22, SNX25, SNX27, SNX29, SNX3, SNX30, SNX33, SNX4, SNX8, SNX9, SOAT1, SOCS1, SOCS2,
SOCS3, SOCS4, SOCS5, SOCS7, SOD1, SOD2, SON, SORBS1, SOS1, SOX7, SP1, SP2, SP3, SP4, SP5, SPA17, SPACA6, SPACDR, SPAG17, SPAG5, SPAG7, SPAG9, SPAST, SPATA2, SPATA33,
SPATS2, SPC24, SPC25, SPCS2, SPCS3, SPDYC, SPEN, SPESP1, SPG11, SPG7, SPHK2, SPI1, SPINDOC, SPINK4, SPIRE2, SPMAP2L, SPMIP8, SPOCD1, SPOUT1, SPPL2A, SPPL2B, SPRED1, SPRED2, SPRING, SPRR2A,
SPRY4, SPRYD4, SPSB2, SPTA1, SPTAN1, SPTB, SPTBN4, SPTLC1, SQSTM1, SRA1, SRCAP, SRCIN1, SRD5A1, SREBF1, SREBF2, SREK1IP1, SRF, SRFBP1, SRGAP3, SRGN, SRI, SRM, SRP68, SRP72, SRP9,
SRPK1, SRPRA, SRRM1, SRRM2, SRRM3, SRRM5, SRRT, SRSF1, SRSF11, SRSF2, SRSF3, SRSF4, SRSF5, SRSF6, SRSF7, SRSF9, SRXN1, SS18L1, SS18L2, SSBP1, SSBP2, SSBP3, SSBP4, SSH1, SSH2,
SSNA1, SSR1, SSR3, SSRP1, SSU72, ST13, ST20, ST3GAL2, ST3GAL3, ST6GAL1, ST7, ST7L, STAG1, STAG2, STAM2, STAMBP, STAP2, STAR, STARD10, STARD4, STARD7, STAT1, STAT2, STAT3, STAT5B,
STAT6, STAU2, STC2, STEAP1B, STEAP3, STIL, STK10, STK11, STK11IP, STK17A, STK17B, STK26, STK3, STK32C, STK36, STK38, STK4, STK40, STKLD1, STMN1, STMN3, STMP1, STN1, STOM, STOML1,
STOML2, STPG1, STRADA, STRIP2, STRN, STRN3, STT3B, STUB1, STX10, STX16, STX16-NPEPL1, STX18, STX5, STX6, STXBP2, STXBP3, STXBP5, STYXL1, SUB1, SUCLA2, SUCO, SUDS3, SUGCT, SUGP1, SUGT1,
SUMF2, SUMO1, SUMO2, SUOX, SUPT3H, SUPT5H, SUPT6H, SURF2, SURF4, SURF6, SUSD1, SUV39H2, SVBP, SWSAP1, SWT1, SYAP1, SYBU, SYCE2, SYCN, SYCP2L, SYDE2, SYF2, SYMPK, SYN1, SYNCRIP,
SYNGAP1, SYNGR2, SYNGR4, SYNJ1, SYNJ2, SYNRG, SYP, SYPL1, SYS1-DBNDD2, SYT5, SYT7, SYVN1, SZRD1, SZT2, TAB1, TACC3, TACO1, TADA1, TADA3, TAF1, TAF11, TAF12, TAF13, TAF1B, TAF1C,
TAF1D, TAF2, TAF3, TAF4, TAF5, TAF5L, TAF6, TAF7, TAF8, TAGLN2, TAL1, TALDO1, TAMM41, TANC1, TANGO2, TANGO6, TAOK1, TAOK2, TAOK3, TAP1, TAP2, TARS1, TARS2, TARS3, TATDN2,
TATDN3, TBC1D10C, TBC1D13, TBC1D14, TBC1D17, TBC1D19, TBC1D2, TBC1D22A, TBC1D22B, TBC1D23, TBC1D24, TBC1D31, TBC1D4, TBC1D5, TBC1D7, TBC1D9B, TBCC, TBCCD1, TBCD, TBCE, TBL1X, TBL1XR1, TBL2, TBL3, TBP,
TBPL1, TBX1, TBX18, TBX6, TBXA2R, TBXAS1, TCAIM, TCEA1, TCEA2, TCEANC2, TCF12, TCF25, TCF3, TCFL5, TCHP, TCP1, TCP11L2, TCTA, TCTN1, TCTN3, TDP2, TDRD7, TEAD3, TEC, TECPR1,
TEFM, TENT4A, TEPSIN, TERF2IP, TES, TESC, TESMIN, TET1, TEX10, TEX14, TEX2, TEX22, TEX264, TEX30, TFAM, TFAP4, TFB1M, TFB2M, TFCP2, TFDP2, TFE3, TFEB, TFIP11, TFPI, TFPT,
TFR2, TFRC, TGFB1, TGIF1, TGIF2, TGIF2-RAB5IF, TGS1, THADA, THAP1, THAP11, THAP12, THAP4, THAP5, THAP6, THAP7, THAP8, THBS3, THEM4, THEM6, THOC1, THOC2, THOC6, THOP1, THRAP3, THRB,
THSD8, THUMPD1, THUMPD2, THUMPD3, TIAL1, TICAM1, TICRR, TIGAR, TIGD1, TIGD2, TIGD3, TIGD4, TIGD5, TIMCC, TIMELESS, TIMM10, TIMM10B, TIMM17A, TIMM22, TIMM29, TIMM44, TIMMDC1, TIMP1, TINCR, TINF2,
TIPE1, TIPIN, TIPRL, TJAP1, TJP1, TJP3, TK1, TKFC, TKT, TLCD3B, TLCD4, TLE2, TLE3, TLK1, TLN2, TLNRD1, TM2D3, TM4SF19, TM7SF2, TM7SF3, TM9SF1, TM9SF3, TMA16, TMBIM1, TMBIM4,
TMBIM6, TMC6, TMC7, TMC8, TMCC2, TMCC3, TMCO1, TMCO6, TMED1, TMED2, TMED5, TMED9, TMEM101, TMEM102, TMEM106C, TMEM115, TMEM116, TMEM120A, TMEM120B, TMEM126A, TMEM126B, TMEM127, TMEM128, TMEM129, TMEM131,
TMEM131L, TMEM134, TMEM135, TMEM138, TMEM143, TMEM147, TMEM14B, TMEM14C, TMEM160, TMEM165, TMEM167A, TMEM167B, TMEM168, TMEM175, TMEM179B, TMEM182, TMEM183A, TMEM185B, TMEM186, TMEM187, TMEM198, TMEM201, TMEM203, TMEM205, TMEM208,
TMEM209, TMEM214, TMEM217, TMEM222, TMEM223, TMEM230, TMEM238, TMEM242, TMEM245, TMEM247, TMEM248, TMEM25, TMEM250, TMEM259, TMEM263, TMEM267, TMEM268, TMEM33, TMEM35B, TMEM38A, TMEM41A, TMEM41B, TMEM43, TMEM50B, TMEM53,
TMEM59, TMEM60, TMEM63A, TMEM63B, TMEM64, TMEM68, TMEM69, TMEM82, TMEM87A, TMEM87B, TMEM9, TMEM91, TMEM9B, TMF1, TMPO, TMPPE, TMSB10, TMSB4X, TMTC3, TMX2, TMX4, TNFAIP1, TNFAIP3, TNFAIP8, TNFRSF10A,
TNFRSF10B, TNFRSF12A, TNFRSF19, TNFRSF1A, TNFRSF1B, TNFSF9, TNIK, TNKS, TNNC1, TNNI3, TNPO1, TNPO2, TNPO3, TNRC18, TNRC6B, TNRC6C, TNS1, TOB1, TOB2, TOE1, TOLLIP, TOMM20, TOMM22, TOMM5, TOMM6,
TOP1, TOP2A, TOP2B, TOP3B, TOPORS, TOR1A, TOR1AIP1, TOR1AIP2, TOR1B, TOR2A, TOR4A, TP53, TP53BP2, TPCN1, TPD52L2, TPGS1, TPGS2, TPI1, TPK1, TPM1, TPM3, TPM4, TPMT, TPP2, TPR,
TPRKB, TPRN, TPX2, TRADD, TRAF4, TRAF6, TRAF7, TRAJ22, TRAJ23, TRAJ40, TRAK1, TRAK2, TRAM1, TRAM2, TRAP1, TRAPPC10, TRAPPC12, TRAPPC13, TRAPPC14, TRAPPC3, TRAPPC6A, TRAPPC6B, TREML2, TRIAP1, TRIB1,
TRIB2, TRIB3, TRIM11, TRIM24, TRIM25, TRIM27, TRIM28, TRIM29, TRIM33, TRIM35, TRIM38, TRIM39, TRIM4, TRIM46, TRIM52, TRIM56, TRIM58, TRIM6, TRIM6-TRIM34, TRIM63, TRIM66, TRIM67, TRIM69, TRIM8, TRIP13,
TRIP4, TRIP6, TRIR, TRIT1, TRMT1, TRMT10C, TRMT112, TRMT13, TRMT1L, TRMT2A, TRMT44, TRMT61B, TRMU, TRNAU1AP, TRNT1, TROAP, TRPC1, TRPC4AP, TRPM4, TRPM7, TRPV2, TRUB2, TSC1, TSC22D2, TSC22D4,
TSEN15, TSEN2, TSEN34, TSEN54, TSFM, TSGA10, TSHZ1, TSKU, TSLIG1, TSLIG3B, TSLIG3C, TSN, TSNAX, TSNAX-DISC1, TSNAXIP1, TSPAN10, TSPAN14, TSPAN17, TSPAN31, TSPAN4, TSPOAP1, TSPYL1, TSPYL2, TSR2, TSR3,
TSSC4, TSSK3, TSSK6, TSTD2, TTC13, TTC14, TTC17, TTC21A, TTC21B, TTC27, TTC3, TTC31, TTC32, TTC33, TTC39A, TTC4, TTC7A, TTC9C, TTF1, TTF2, TTI1, TTI2, TTL, TTLL12, TTLL4,
TTPAL, TUBA1B, TUBA1C, TUBA4A, TUBB2A, TUBB4B, TUBD1, TUBG1, TUBGCP3, TUBGCP6, TUFM, TUFT1, TULP2, TUT1, TUT4, TUT7, TVP23B, TWF1, TXLNA, TXLNG, TXN, TXNDC11, TXNDC12, TXNDC2, TXNDC5,
TXNDC9, TXNIP, TXNL4B, TXNRD1, TXNRD2, TYK2, TYMS, TYRO3, TYW3, U2AF2, U2SURP, UAP1, UBA2, UBA52, UBA6, UBA7, UBAC1, UBAC2, UBALD1, UBALD2, UBAP1, UBAP2, UBAP2L, UBASH3A, UBB,
UBC, UBE2A, UBE2D1, UBE2D3, UBE2D4, UBE2E3, UBE2F, UBE2F-SCLY, UBE2G2, UBE2H, UBE2J1, UBE2J2, UBE2K, UBE2L3, UBE2L6, UBE2M, UBE2N, UBE2O, UBE2Q2, UBE2S, UBE2T, UBE2V2, UBE2W, UBE2Z, UBE3A,
UBE3D, UBE4A, UBE4B, UBFD1, UBIAD1, UBL5, UBL7, UBN1, UBP1, UBQLN4, UBR2, UBR3, UBR4, UBR5, UBTD1, UBTD2, UBTF, UBXN10, UBXN2A, UBXN6, UCHL5, UCKL1, UEVLD, UFD1, UFL1,
UFSP1, UFSP2, UGCG, UGGT1, UGP2, UIMC1, ULBP1, ULBP2, ULK1, ULK3, UMAD1, UNC13D, UNC45A, UNC50, UNC5B, UNC79, UNK, UPF1, UPF3A, UPP1, UPP2, UQCC1, UQCC4, UQCC5, UQCC6,
UQCR11, UQCRC2, UQCRH, UQCRQ, URB1, URB2, URGCP, URGCP-MRPS24, URM1, UROD, UROS, USE1, USF1, USF2, USHBP1, USP1, USP10, USP12, USP14, USP15, USP16, USP2, USP20, USP21, USP24,
USP25, USP28, USP3, USP30, USP31, USP32, USP33, USP34, USP35, USP37, USP40, USP42, USP47, USP48, USP49, USP53, USP6NL, USP8, USP9X, USPL1, UTP18, UTP25, UTP3, UTP4, UTS2B,
UXS1, UXT, VAC14, VAMP1, VAMP2, VAMP4, VAMP8, VANGL2, VAPA, VARS1, VARS2, VASN, VASP, VCL, VCP, VCPIP1, VCPKMT, VDAC1, VDAC2, VEGFA, VEPH1, VEZF1, VEZT, VGF, VILL,
VIM, VIPAS39, VIRMA, VMA12, VMA22, VMAC, VMP1, VPS13B, VPS13C, VPS13D, VPS18, VPS25, VPS26C, VPS28, VPS29, VPS33B, VPS35, VPS36, VPS37C, VPS37D, VPS39, VPS4A, VPS51, VPS52, VPS54,
VPS72, VPS9D1, VRK1, VRTN, VSIR, VTA1, VWA7, VWDE, WARS2, WAS, WASF1, WASHC3, WASHC5, WASL, WBP2, WBP4, WDHD1, WDR1, WDR11, WDR12, WDR13, WDR18, WDR19, WDR24, WDR25,
WDR27, WDR31, WDR33, WDR36, WDR37, WDR4, WDR43, WDR45B, WDR46, WDR47, WDR48, WDR53, WDR55, WDR5B, WDR6, WDR62, WDR70, WDR74, WDR75, WDR81, WDR82, WDSUB1, WDTC1, WEE1, WFDC3,
WIPI2, WIZ, WNK1, WNK4, WRAP53, WRNIP1, WSB1, WTAP, WWC2, XAB2, XBP1, XKR9, XPA, XPO1, XPO5, XPO6, XPO7, XPOT, XRCC2, XRCC4, XRCC6, XRN1, XRN2, XRRA1, XTBD1,
XXYLT1, XYLB, YAE1, YARS1, YBEY, YBX1, YDJC, YES1, YIF1A, YIF1B, YIPF2, YJU2, YJU2B, YKT6, YME1L1, YOD1, YPEL1, YPEL4, YRDC, YTHDC1, YTHDF1, YTHDF2, YTHDF3, YWHAB, YWHAG,
YWHAQ, YWHAZ, YY1, YY1AP1, ZAR1L, ZBED4, ZBED6, ZBED8L, ZBTB1, ZBTB10, ZBTB12, ZBTB17, ZBTB18, ZBTB20, ZBTB21, ZBTB22, ZBTB3, ZBTB34, ZBTB35, ZBTB37, ZBTB4, ZBTB40, ZBTB41, ZBTB42, ZBTB43,
ZBTB47, ZBTB49, ZBTB5, ZBTB6, ZBTB7B, ZC2HC1C, ZC3H10, ZC3H11A, ZC3H11D, ZC3H12A, ZC3H12C, ZC3H15, ZC3H18, ZC3H3, ZC3H4, ZC3H6, ZC3H7A, ZC3H7B, ZC3HAV1, ZC3HC1, ZCCHC17, ZCCHC24, ZCCHC4, ZCCHC8, ZCCHC9,
ZCRB1, ZCWPW1, ZCWPW2, ZDHHC12, ZDHHC14, ZDHHC18, ZDHHC3, ZDHHC4, ZDHHC5, ZDHHC7, ZDHHC8, ZEB2, ZER1, ZFAND1, ZFAND3, ZFAND5, ZFAT, ZFP1, ZFP36, ZFP36L2, ZFP62, ZFP69B, ZFPL1, ZFPM1, ZFPM2,
ZFR, ZFYVE16, ZFYVE19, ZFYVE21, ZFYVE9, ZGPAT, ZGRF1, ZHX1-C8orf76, ZIC2, ZKSCAN1, ZKSCAN2, ZKSCAN4, ZKSCAN5, ZKSCAN8, ZMIZ1, ZMIZ2, ZMPSTE24, ZMYM1, ZMYM4, ZMYND8, ZNF10, ZNF106, ZNF107, ZNF117, ZNF121,
ZNF134, ZNF138, ZNF142, ZNF143, ZNF148, ZNF16, ZNF160, ZNF165, ZNF169, ZNF17, ZNF174, ZNF175, ZNF18, ZNF180, ZNF181, ZNF184, ZNF189, ZNF2, ZNF202, ZNF205, ZNF207, ZNF212, ZNF215, ZNF217, ZNF221,
ZNF239, ZNF25, ZNF250, ZNF253, ZNF26, ZNF263, ZNF266, ZNF267, ZNF276, ZNF280A, ZNF280B, ZNF280C, ZNF282, ZNF3, ZNF300, ZNF311, ZNF316, ZNF317, ZNF318, ZNF32, ZNF324B, ZNF333, ZNF34, ZNF343, ZNF35,
ZNF354A, ZNF367, ZNF384, ZNF385A, ZNF391, ZNF394, ZNF397, ZNF398, ZNF408, ZNF410, ZNF414, ZNF425, ZNF426, ZNF428, ZNF440, ZNF451, ZNF460, ZNF473, ZNF48, ZNF487, ZNF496, ZNF497, ZNF501, ZNF510, ZNF513,
ZNF514, ZNF517, ZNF521, ZNF524, ZNF526, ZNF543, ZNF551, ZNF554, ZNF555, ZNF557, ZNF558, ZNF561, ZNF562, ZNF564, ZNF574, ZNF576, ZNF579, ZNF580, ZNF581, ZNF584, ZNF586, ZNF587B, ZNF589, ZNF592, ZNF593,
ZNF598, ZNF609, ZNF619, ZNF620, ZNF621, ZNF622, ZNF623, ZNF627, ZNF628, ZNF629, ZNF638, ZNF639, ZNF646, ZNF653, ZNF655, ZNF668, ZNF669, ZNF670, ZNF670-ZNF695, ZNF672, ZNF674, ZNF678, ZNF687, ZNF688, ZNF691,
ZNF692, ZNF697, ZNF7, ZNF700, ZNF706, ZNF707, ZNF709, ZNF721, ZNF74, ZNF740, ZNF746, ZNF747, ZNF75A, ZNF76, ZNF764, ZNF768, ZNF77, ZNF770, ZNF774, ZNF775, ZNF778, ZNF780A, ZNF784, ZNF785, ZNF786,
ZNF787, ZNF789, ZNF79, ZNF8, ZNF805, ZNF821, ZNF830, ZNF837, ZNF843, ZNF846, ZNF852, ZNF862, ZNF888, ZNF891, ZNF92, ZNFX1, ZNHIT1, ZNHIT2, ZNHIT3, ZNHIT6, ZNRD2, ZNRF1, ZPR1, ZRANB2, ZSCAN12,
ZSCAN20, ZSCAN21, ZSCAN22, ZSCAN25, ZSCAN29, ZSCAN30, ZSCAN31, ZSCAN32, ZSCAN9, ZSWIM4, ZSWIM7, ZSWIM8, ZSWIM9, ZWILCH, ZWINT, ZYG11A, ZYG11B, ZYX, ZZEF1, ZZZ3
